Organism: Homo sapiens
Source: ChEA3 tissue library, upper GI
Content: genes co-expressed with the factor in samples of this tissue

Co-expressed genes (300):
ACTN3, RP11-136C24.3, TUBG1P, TPT1P1, GAPDHP2, RP11-416H1.1, RP1-97D16.1, HMGB3P20, RAC1P1, DCDC2B, THSD7B, LOXHD1, GRM2, FOXI2, ADAM18, RP5-1107A17.2, FAM120C, RPL7AP14, NPM1P46, NOTCH2P1, RP11-814E24.1, PPIAL4G, CRYGD, RP11-307P22.1, BORCS7-ASMT,
EN2, ZMYM3, MROH7, CLYBL, UBALD2, RP11-415K20.1, PNKDP1, NPM1P8, PRMT8, ENPP7P8, UNC93B6, LIN28A, RPL23AP18, ZNF280C, SPATA2, GUCY2F, NPM1P21, RP11-90D4.4, HOOK1, BTBD19, AC073065.3, RAB23, POU3F1, ZNF609, AC013439.4,
RMND1, RP11-883G10.1, MDC1, HOXB13, SMIM20, FKBP1C, RPL22P11, TIGIT, PUDP, RP11-697N18.1, PGPEP1, AKIP1, CCDC144NL, PZP2P, SCN1A, GOLGA6L7, CYP2T1P, STX18, SORCS2, RSPO1, TXNRD3, WFDC8, EVA1C, STX2, SPATA33,
SNX27, BCAT2, WEE2, UBA6, HLA-V, RASL11A, DLGAP3, POU6F2, PITPNM1, NUPR1, MTND6P18, RASL10B, KRABD1, PRRT1, PNCK, RP11-361M4.1, MRPL48, STAC3, SPOPL, CCDC60, FAM181B, MTA1, MARCHF5, AC021106.1, AMZ1,
CSMD3, RP11-864G5.1, POU2F1, UBE3D, PALS1, DLAT, SLC15A4, NOL11, B3GALNT2, FADD, CCDC74A, TCF12, RPL21P17, ZNF226, TMIE, ZNF438, ST6GAL2, FAM169BP, AL353662.1, SLC27A1, ABHD15, SFXN3, ZNF677, RGS14, RPS3AP44,
WNT2B, EMC8, GLMP, RNF181, KANK3, TSGA10, HSP90AB3P, KRABD5, AC013267.1, TONSL, STK31, TPGS2, ZNF585B, MORC2, FLRT2, SLC27A4, ACP6, RPL23AP49, FAM167A, ZHX1, SEC16B, SHISA6, UFC1, TDP1, INTS12,
DLG5, MAML3, MOCS3, PAPOLA, PRR34, TMEM116, INKA2, PLPP4, SRGAP2D, TMEM62, NLRP11, AC008565.1, NDUFB4P11, HMGB1P37, SOCS5P2, OR1N2, RP11-158I3.1, LILRA5, AOC1, PLEKHM3, RP5-864K19.6, GDPD4, CFAP95, C16orf78, PWWP2B,
MAP3K1, GPR15LG, RP11-492D6.3, SKA3, HECW1, RP11-299H22.3, LRRC72, AC004386.4, TICAM2, SLC1A1, RP4-535B20.2, FAM9A, KCNJ6, RASA4B, TARM1, EMID1, CCSAP, CTNNA2, PHYHIPL, ULK4, SERGEF, BPI, CMC2, APOBEC4, ADIRF,
RNF170, RPS10P2, PCTP, ADAMTSL4, INTS3, PHKB, ACYP2, ZNF583, TEKT4P2, ZNHIT2, AP2A2, PTPRVP, LHX4, CIBAR2, SOX13, MAN2B1, FBH1, LYPD1, OR7E59P, TAF12, SH3KBP1, CACNG2, MICAL1, RPL21P71, CA5BP1,
SERPINB8, MROH9, ZBTB45, PRKG1, CYP4F3, NXT2, GRHL2, ADIPOQ, SLC16A2, RP11-12A20.7, PTGIS, NCK2, COMMD3, RP11-260N14.1, ZNF813, MPRIP, RPL27AP5, RPL7P24, CCL27, GABRA4, NDUFB5P1, SNAP23, PAIP2, SLC12A3, AC092651.1,
PYURF, BAMBI, CASP9, ZFP92, NLRP8, CABP1, ZNF503, VPS41, RP11-795F19.5, STAP1, TOMM40, SH2D7, FHIP2B, RP11-208P4.1, SSBP4, PLPP6, TOMM20, INSYN2A, ABCD2, TRIP4, NPAP1P3, CD300E, NCAN, DPPA2, LHFPL3,
HDAC11, SRA1, IDH3G, TMEM254, MAPK15, TYW1, MFSD11, RCVRN, GALNT17, TCEAL1, SCFD2, TRIM26, AC240274.1, CTD-2649C14.1, YPEL3, ITGB6, HRC, CTD-2192J16.22, UQCC2, FASLG, TNRC18P2, CERS6, LAGE3, RPL23AP87, CTD-2194F4.2

Transcription factor: NKX2-1 (NK2 homeobox 1)
